Organism: Mus musculus
Source: MSigDB 2026.2.Mm, Mammalian Phenotype Ontology

Members (26):
Adam15, Ap1g1, Ccl2, Ccr2, Cd36, Cd44, Cd46, Cd59a, Cx3cr1, Efemp1, Gt(ROSA)26Sor, Icam1, Il10, Itgb2, Ldlr, Nos1, Nos2, Plat, Plau, Plg, Ppargc1a, Prkcq, Ptgs2, Stra6, Timp3,
Vldlr

Set: MP_ABNORMAL_CHOROID_VASCULATURE_MORPHOLOGY
any structural anomaly of the blood vessels of the choroid
Exact source: MP:0006237
